Kinase: CDC42BPG (CDC42 binding protein kinase gamma)
Species: Homo sapiens
Database: KEA3, prePPI library
Content: binding partners predicted by PrePPI

Interacting proteins (426):
ANKRD37, PRKCE, SRC, PAK1, BRAF, BCORL1, RASA1, TANC1, CDK2, MAPK8, CAMK1G, AURKA, MAP2K3, CCNP, CSK, ACVR1C, MAPK3, CTNNB1, CHUK, SGK2, MYLK, CDC42BPA, ARHGAP26, PLEKHD1, YWHAB,
SPTBN4, RALA, YWHAE, NUAK1, PPP1R16A, LRRK1, SRPK1, MIB2, CYTH2, ERN2, PRKCG, PLK2, MAPKAPK5, HSP90B1, TEC, NLK, MADD, TAOK3, EPHA8, MAPK15, DOCK2, LATS2, BTRC, TRIM28, RASGRF1,
TNK2, CSNK1E, MAST3, PDPK1, MAP2K2, RPS6KA5, SQSTM1, KRT8, HDAC1, MAST2, NCK2, OPHN1, INF2, TSC2, NOTCH4, TSSK2, PTK6, MSN, GSK3B, PLEK2, MAP4K2, TSSK6, SHROOM3, ULK1, GAB4,
BMPR2, BCL2, IKBKE, GRK5, GNB4, PRKACA, CDK1, LTK, ULK2, KSR2, MAP3K11, GRK2, ABTB2, RPS6KA4, EPHA10, DLG1, PAK4, S100A9, FEM1A, GUCY2D, TTBK2, OXSR1, TRIB1, CAMKK2, ASB16,
TSSK3, PRKCD, PRKACB, CLK2, NPR1, CDK15, HRAS, ALK, CSNK1A1, CRK, MARK2, ANKS3, PLA2G6, NYAP1, CDC42, ASPG, JAK3, SPTBN5, MAP3K7, CAMK2D, WNK2, STK26, YWHAQ, MAP4K5, PRKG1,
HUNK, WNK3, CSNK2A3, BRSK2, PAK3, MYH9, MATK, PDGFRA, GNA11, GAB1, PLK5, EPB41L1, ANKK1, PTK7, EZR, ARHGEF11, CUL3, ANKRD24, MAP2K1, TRAF2, CDK5, VRK3, PKN3, BRSK1, ANKS4B,
TESK2, PFAS, ERBB4, EPHA1, AKT2, CDK18, CDK9, MAPK6, EGFR, PDGFRB, DTNBP1, BLK, TBK1, IBTK, ABI1, YWHAG, SMAD3, KSR1, PRKCZ, CDC42BPB, PHLDB3, AURKC, ARAF, STK24, ANKAR,
MAPK4, CLK4, STK25, RPS6KA2, MAP3K1, WASL, CLK3, NOTCH1, ROCK1, CAMK1, MAP2K5, AURKB, CCND1, MAPK14, PHLDB2, IRAK1, PRKACG, PRKCB, TRIB3, GNB2, ESPN, SPTBN2, STK35, ARAP3, TGFBR1,
DYRK1A, CSNK1D, MAP2K6, GPR65, RPS6KA3, CSNK2A1, BCAR1, MAP3K4, ERBB3, FGD3, ARHGEF18, PRKCQ, PLEK, MAP3K5, MTOR, RICTOR, SGK3, FLNA, GNB1, LATS1, CDK11A, MAST4, PLEKHA7, ANKRD65, GRK1,
TRIOBP, SH2B2, CAPN10, CHEK1, MAP4K3, EPHB2, CSNK1G2, ITGB3, CDK5R1, NEK11, SLK, PLK3, ASB12, EIF2AK2, TBCK, RPS6KB2, PKN2, ANKRD34B, PTK2B, MAP4K1, ERBB2, EPB41, STK4, OBSCN, NEK10,
GRK4, MAP3K10, KANK4, AKT1, ANK1, FERMT2, CAMK2G, PRKAR1B, LIMK2, CCKAR, MAP3K8, MAP3K9, INSR, SNRK, CNKSR1, ANKEF1, PRKG2, PAK6, MARK3, MARK4, DAPK2, MAP2K7, ARPC1B, CDC42BPG, RIPK3,
EPB41L3, PRKD1, TSSK1B, MAST1, FYN, NTRK1, DSTYK, STAT1, RPS6KA6, MAPK1, PPFIA3, PRKD2, MKNK2, CASK, PRKAA2, PHKG1, ARHGEF2, KALRN, FGF10, ABL2, FGD4, ERN1, PKMYT1, MYLK2, PKN1,
CAMKK1, PLEKHN1, EPS8, YWHAZ, IRS2, WAS, PLK1, CCNB1, ARHGEF16, IGF1R, MAP3K20, GUCY2F, SIRT1, PPP1R12C, ARAP1, PAK2, SPEG, ILK, NEK9, ABL1, MAPK11, RAPGEF3, DAPK3, CDKL1, ATP2C1,
STK32C, MYO7A, PRKCH, CAMK2A, DYRK1B, GSK3A, LIMK1, USH1G, BMPR1B, AMHR2, STK32A, PRKCI, YES1, CDK11B, TEX14, EP300, ROR1, FGF7, ANKRD35, CAMTA2, RAC1, CDK14, MAPK12, SPTAN1, STK11,
DAPK1, SH3BP2, ASB10, BCR, TTBK1, SCYL1, STK3, SRPK3, FGD2, CCND3, NEK8, FGFR4, PPP1R27, AP2A1, STKLD1, SIPA1L1, FGFR2, ANTXR1, KIDINS220, DGKZ, EPHB6, PRKAA1, RAF1, STK38, DDR1,
ATM, ANKFY1, JAK2, LMTK1, TAOK2, RAN, ANKRD33B, DMPK, ESPNL, NRBP1, NCK1, NF2, SFN, CDKL2, RET, ANKRD42, GRK6, NEK6, INPPL1, SRPK2, PPP1R12A, MAP3K3, HIPK4, SPTBN1, KDM4B,
RPS6KL1, DDR2, RPS6KA1, PNCK, ANKRD34A, SIK1, BRCA1, JAK1, RHOQ, MAP3K21, CAMK2B, MAP3K2, CDK13, MOS, PSKH2, STK38L, NUAK2, PRKCA, MAPK8IP3, CDKN2A, SGK1, PTK2, MAP3K6, PHKG2, RHOA,
PHACTR3
